# MAP4K2 (mitogen-activated protein kinase kinase kinase kinase 2)

Organism: Homo sapiens
Source: KEA3, PhosphoNetworks.rawKSI library
Content: substrates found on protein microarrays (PhosphoNetworks)

Substrates (240):
SSX4, TDP2, XRCC4, ZNF646, EIF4A3, ZNF106, CIRBP, TRIP6, BFAR, NIPBL, WDR45B, ANKS1A, SNUPN, SRSF1, NUDT21, UROS, SND1, HHAT, XPA, CHMP3, SUMO4, MTA1, UBE2C, PHAX, CIAO1,
CBX1, HCLS1, NUP35, RABL3, CFL2, RXRG, MBNL3, GCLC, SNAI1, DDX50, FIP1L1, NSUN3, CRIP1, CRIP2, NDUFB4, KHDC4, PRDM10, VHL, ATP2A2, MAGED1, ZRANB2, XRCC1, TK1, KHDRBS2, EIF4ENIF1,
EZH1, UBE2V2, HLCS, ZNF280D, EXOSC1, CRK, HSPA2, NCOA4, SSX2, DAXX, NFATC4, TERF2IP, LZTFL1, UBE2B, UBE2N, RUNX1T1, CCM2, ACAP2, PPP1R13L, ECHS1, ETV7, TFAP2C, ZNF3, DDX42, ZHX1,
LZTS1, EIF4B, TBC1D10B, MAGEB6, NECAB1, PDLIM5, LAS1L, UBTD2, PAGE4, EIF4H, ZMYM3, METTL3, SLC4A1AP, MDM4, MEF2A, SUMO1, RPA2, ASAP2, NAP1L1, KCNIP2, TRIP10, TRIM24, STIP1, ZMAT2, ZNF765,
C19orf25, TAGLN2, UBXN1, KLF4, SNRNP70, SMAD7, AK2, SPEG, MRPL10, CCDC25, CKM, FOXN3, RAB5B, GNA12, EIF4A2, MEIS2, PPIE, SF3B4, AIRE, TOMM34, BAX, RAB5C, YWHAH, SART3, MDM2,
ZCCHC14, RCHY1, SSBP3, KIZ, TIMM23, EXOSC3, NCBP2, MAGEA9, ZYX, SSBP4, TSC22D4, MYRF, RUVBL2, RNF2, RNASEH2C, CSRP1, ZNF784, NRIP2, PSMA6, RAB14, GPBP1L1, TFPT, SAFB2, CBFA2T2, ERCC6L,
NMRAL1, R3HDM2, CSTF2, MEOX1, EIF2B5, PCM1, ASCC1, NELFA, MIS18BP1, SRA1, RPA1, RBM38, CSDC2, CSRP3, SMARCA4, HNRNPK, GPBP1, DOK1, ZDHHC16, PRKAR1A, CENPS, LINC00471, BRD3, ETF1, RSBN1,
ASPSCR1, TTF2, ZIC4, GAS7, MAGEA6, ANXA2, DHX29, LIG1, ALDH4A1, TRIM28, EXOSC7, LRRFIP1, CCDC97, IL17B, CSRP2, PCK2, AK1, PSPC1, NEUROD1, GDI2, UTP18, POLR1C, SARS1, POLR3D, MPP1,
CSDE1, SERBP1, ZHX3, RBM17, TIMM8A, OTUD7B, PAXBP1, TCEAL6, PQBP1, SAP30BP, NOC2L, ATF6, PIR, CBFA2T3, EEF1B2, CSTF2T, ABI2, ZCCHC9, PRMT6, UBE2A, NEK3, RBM46, PRPF8, NRIP3, TOX,
PRDX1, ZNF207, MAPK12, ZSCAN20, CCDC40, STUB1, AFF4, KCNIP1, CTTN, SMARCAL1, ZCCHC8, SMAD4, RNF114, BCL3, POP7
